Organism: Rattus norvegicus
Source: Gene Ontology annotations
Aspect: biological process
Evidence codes: ISO sequence orthology; ISS sequence or structural similarity

Genes annotated directly (1):
- Dnajc3 (DnaJ heat shock protein family (Hsp40) member C3): involved in, ISS; ISO

GO term: positive regulation of translation initiation in response to endoplasmic reticulum stress
Any process that activates, or increases the frequency, rate or extent of translation initiation as a result of endoplasmic reticulum stress.
Identifier: GO:0036494
Synonyms: positive regulation of translation initiation in response to ER stress
Parent terms: is a positive regulation of translational initiation in response to stress; is a regulation of translation initiation in response to endoplasmic reticulum stress; is a positive regulation of translation in response to endoplasmic reticulum stress
